Organism: Homo sapiens
Source: Gene Ontology annotations
Aspect: biological process
Evidence codes: IEA electronic annotation; ISS sequence or structural similarity

Genes annotated directly (1):
- ADIPOQ (adiponectin, C1Q and collagen domain containing): involved in, ISS; IEA

GO term: negative regulation of metanephric mesenchymal cell migration
Any process that stops, prevents or reduces the frequency, rate or extent of metanephric mesenchymal cell migration.
Identifier: GO:2000590
Parent terms: is a negative regulation of cell migration; is a negative regulation of metanephros development; is a regulation of metanephric mesenchymal cell migration
Regulates: negatively regulates metanephric mesenchymal cell migration
